Organism: Danio rerio
Source: FishEnrichr library Phenotype GeneRIF
Set type: genes linked to the term through PubMed papers that mention both

Genes (14):
cfdp1 ostn fras1 lrp5 zic2a pcgf1 med14 crispld2 smarca4a itga8 dcaf7 scfd1 tapt1b cyp26b1

Set: embryonic cranial skeleton morphogenesis
